Organism: Mus musculus
Source: Enrichr library MGI Mammalian Phenotype 2017
Set type: genes associated with a phenotype

Genes (35):
- Cby1 (chibby family member 1, beta catenin antagonist)
- Cebpa (CCAAT/enhancer binding protein alpha)
- Cited2 (Cbp/p300-interacting transactivator, with Glu/Asp-rich carboxy-terminal domain, 2)
- Cldn18 (claudin 18)
- Creb1 (cAMP responsive element binding protein 1)
- Dhcr7 (7-dehydrocholesterol reductase)
- Egfr (epidermal growth factor receptor)
- Eln (elastin)
- Errfi1 (ERBB receptor feedback inhibitor 1)
- Fbln1 (fibulin 1)
- Fbn1 (fibrillin 1)
- Fgfr2 (fibroblast growth factor receptor 2)
- Fgfr3 (fibroblast growth factor receptor 3)
- Foxf1 (forkhead box F1)
- Foxp2 (forkhead box P2)
- Hbegf (heparin-binding EGF-like growth factor)
- Hopx (HOP homeobox)
- Hoxa5 (homeobox A5)
- Lfng (LFNG O-fucosylpeptide 3-beta-N-acetylglucosaminyltransferase)
- Lmnb1 (lamin B1)
- Lyst (lysosomal trafficking regulator)
- Mmp14 (matrix metallopeptidase 14 (membrane-inserted))
- Mmp2 (matrix metallopeptidase 2)
- Neurod1 (neurogenic differentiation 1)
- Npas3 (neuronal PAS domain protein 3)
- Nr3c1 (nuclear receptor subfamily 3, group C, member 1)
- Pdgfa (platelet derived growth factor, alpha)
- Pecam1 (platelet/endothelial cell adhesion molecule 1)
- Pkdcc (protein kinase domain containing, cytoplasmic)
- Ptges3 (prostaglandin E synthase 3)
- Rarb (retinoic acid receptor, beta)
- Tgfb3 (transforming growth factor, beta 3)
- Timp3 (tissue inhibitor of metalloproteinase 3)
- Tmtc3 (transmembrane and tetratricopeptide repeat containing 3)
- Wwtr1 (WW domain containing transcription regulator 1)

Gene set: MP:0006027 impaired lung alveolus development
